pyrimidine nucleoside transmembrane transporter activity
Sus scrofa, Gene Ontology annotations

Enables the transfer of a pyrimidine nucleoside, a pyrimidine base covalently bonded to a ribose or deoxyribose sugar from one side of a membrane to the other.

Identifier: GO:0015214
Parent terms: is a nucleoside transmembrane transporter activity
Child terms with annotated genes: cytidine transmembrane transporter activity (1); uridine transmembrane transporter activity (5)
Aspect: molecular function
Evidence codes: IEA electronic annotation

Genes annotated directly (2):
- SLC22A2 (solute carrier family 22 member 2): enables, IEA
- SLC22A1 (solute carrier family 22 member 1): enables, IEA

Further genes annotated to more specific terms (5):
SLC29A2, SLC28A2, SLC28A3, SLC29A1, SLC28A1
